GO term: transcription factor TFIIH holo complex
Species: Caenorhabditis elegans
Database: Gene Ontology annotations
Description: A complex that is capable of kinase activity directed towards the C-terminal Domain (CTD) of the largest subunit of RNA polymerase II and is essential for initiation at RNA polymerase II promoters in vitro. It is composed of the core TFIIH complex and the TFIIK complex.
Identifier: GO:0005675
Synonyms: cyclin-dependent protein kinase activating kinase holoenzyme complex; holo TFIIH complex
Parent terms: is a nuclear cyclin-dependent protein kinase holoenzyme complex; is a carboxy-terminal domain protein kinase complex; is a RNA polymerase II transcription regulator complex; part of RNA polymerase II, holoenzyme
Child terms with annotated genes: core TFIIH complex portion of holo TFIIH complex (1); transcription factor TFIIK complex (2)
Aspect: cellular component
Evidence codes: IBA biological aspect of ancestor; IEA electronic annotation; ISS sequence or structural similarity

Genes annotated directly (3):
- mnat-1 (CDK-activating kinase assembly factor MAT1): part of, IEA; IBA
- cdk-7 (Cyclin-dependent kinase 7): part of, IEA; ISS PMID:11960010
- gtf-2H3 (General transcription factor IIH subunit 3): part of, IBA; IEA

Genes annotated directly: part of, IBA (4):
- gtf-2H1 (BSD domain-containing protein)
- gtf-2H4 (General transcription factor IIH subunit 4)
- gtf-2H5 (General transcription and DNA repair factor IIH subunit TFB5)
- xpb-1 (General transcription and DNA repair factor IIH helicase/translocase subunit XPB)

Further genes annotated to more specific terms (2):
gtf-2H2C, cyh-1
